Organism: Mus musculus
Source: Alliance of Genome Resources curated wild-type expression
Aspect: anatomical structure

Genes expressed here (55):
- Smarca2 (SWI/SNF related BAF chromatin remodeling complex subunit ATPase 2): (TS12, immunohistochemistry) PMID:11231080
- Hoxb1 (homeobox B1): (TS12, RNA in situ) PMID:21385575
- Mef2c (myocyte enhancer factor 2C): (TS11, RNA in situ) PMID:8026334
- Irx4 (Iroquois homeobox 4): (TS11, RNA in situ) PMID:10926765; (TS11, RNA in situ) PMID:11520674
- Gata4 (GATA binding protein 4): (TS11, immunohistochemistry) PMID:24474767; (TS11, RNA in situ) PMID:10331979; 2 more
- E130006D01Rik (RIKEN cDNA E130006D01 gene): (TS12, RNA in situ) PMID:31784461
- Notch3 (notch 3): (TS12, RNA in situ) PMID:8645602
- Dact1 (dishevelled-binding antagonist of beta-catenin 1): (TS12, RNA in situ) PMID:16278878
- Aldh1a2 (aldehyde dehydrogenase family 1, subfamily A2): (TS11, immunohistochemistry) PMID:10331979; (TS12, immunohistochemistry) PMID:10331979
- Tll1 (tolloid-like): (TS11, RNA in situ) PMID:10331975
- Bmp1 (bone morphogenetic protein 1): (TS11, RNA in situ) PMID:10331975
- Arid3b (AT-rich interaction domain 3B): (TS12, RNA in situ) PMID:25336743
- Tmem204 (transmembrane protein 204): (TS11, RNA in situ) PMID:18246200
- Pitx2 (paired-like homeodomain transcription factor 2): (TS12, RNA in situ) PMID:11180966
- Isl1 (ISL1 transcription factor, LIM/homeodomain): (TS11, knock-in reporter) PMID:25296024; (TS11, RNA in situ) PMID:25296024
- Cited2 (Cbp/p300-interacting transactivator, with Glu/Asp-rich carboxy-terminal domain, 2): (TS11, RNA in situ) PMID:9533950; (TS11, knock-in reporter) PMID:15750185; 2 more
- Notch1 (notch 1): (TS11, immunohistochemistry) PMID:17685488
- Vegfa (vascular endothelial growth factor A): (TS12, knock-in reporter) PMID:10433823
- Tnc (tenascin C): (TS11, knock-in reporter) PMID:12823230
- Tbx5 (T-box 5): (TS12, RNA in situ) PMID:13129847; (TS12, RNA in situ) PMID:10882515; 4 more
- Hand2 (heart and neural crest derivatives expressed 2): (TS11, RNA in situ) PMID:11336496; (TS12, RNA in situ) PMID:11336496
- Rdh10 (retinol dehydrogenase 10 (all-trans)): (TS13, RNA in situ) PMID:17473173
- Dll4 (delta like canonical Notch ligand 4): (TS12, knock-in reporter) PMID:15466159
- Lbh (limb-bud and heart): (TS12, RNA in situ) PMID:11336496; (TS11, RNA in situ) PMID:11336496
- Katnb1 (katanin p80 (WD40-containing) subunit B 1): (TS11, knock-in reporter) PMID:28791777
- Popdc2 (popeye domain containing 2): (TS11, knock-in reporter) PMID:18189275; (TS11, RNA in situ) PMID:10882522
- 1700021F13Rik (RIKEN cDNA 1700021F13 gene): (TS11, RNA in situ) PMID:36318802
- Ep300 (E1A binding protein p300): (TS11, immunohistochemistry) PMID:19272189
- Nkx2-5 (NK2 homeobox 5): (TS11, immunohistochemistry) PMID:36318802; (TS11, RNA in situ) PMID:10331979; 7 more
- Armh4 (armadillo-like helical domain containing 4): (TS12, RNA in situ) PMID:31655130
- Slc8a1 (solute carrier family 8 (sodium/calcium exchanger), member 1): (TS12, RNA in situ) PMID:10525196; (TS12, RNA in situ) PMID:12502569; 1 more
- Tbx1 (T-box 1): (TS11, RNA in situ) PMID:14975726
- Fhod3 (formin homology 2 domain containing 3): (TS11, knock-in reporter) PMID:23213483
- Casz1 (castor zinc finger 1): (TS12, RNA in situ) PMID:12351199
- Ccbe1 (collagen and calcium binding EGF domains 1): (TS11, RNA in situ) PMID:22252499; (TS12, RNA in situ) PMID:22252499
- Hey2 (hairy/enhancer-of-split related with YRPW motif 2): (TS11, RNA in situ) PMID:32035085
- Efna1 (ephrin A1): (TS12, RNA in situ) PMID:9831653
- Rubie (RNA upstream of Bmp4 expressed in inner ear): (TS12, RNA in situ) PMID:31784461
- Tnnt2 (troponin T2, cardiac): (TS11, RNA in situ) PMID:11331973
- Mir503hg (Mir503, Mir351, and Mir322 host gene): (TS12, RNA in situ) PMID:31784461
- Cgnl1 (cingulin-like 1): (TS11, RNA in situ) PMID:17462595
- Asb2 (ankyrin repeat and SOCS box-containing 2): (TS12, RNA in situ) PMID:34845242; (TS11, RNA in situ) PMID:34845242
- Gata6 (GATA binding protein 6): (TS11, RNA in situ) PMID:18400219; (TS12, knock-in reporter) PMID:9895320
- Fgf8 (fibroblast growth factor 8): (TS12, RNA in situ) PMID:7583127
- Sox18 (SRY (sex determining region Y)-box 18): (TS12, RNA in situ) PMID:10742113
- Myocd (myocardin): (TS12, RNA in situ) PMID:11439182; (TS11, knock-in reporter) PMID:25174608
- Lrrc10 (leucine rich repeat containing 10): (TS11, RNA in situ) PMID:17626279
- Tbx20 (T-box 20): (TS12, RNA in situ) PMID:11118890; (TS11, RNA in situ) PMID:11118890; 1 more
- Vsnl1 (visinin-like 1): (TS12, RNA in situ) PMID:22138150
- Dpf3 (double PHD fingers 3): (TS11, RNA in situ) PMID:18765789
- Cited1 (Cbp/p300-interacting transactivator with Glu/Asp-rich carboxy-terminal domain 1): (TS12, RNA in situ) PMID:9533950
- Smarcd3 (SWI/SNF related BAF chromatin remodeling complex subunit D3): (TS13, RNA in situ) PMID:18400219
- Ankrd1 (ankyrin repeat domain 1): (TS11, RNA in situ) PMID:9278441
- Ccnd2 (cyclin D2): (TS11, immunohistochemistry) PMID:24474767
- Alcam (activated leukocyte cell adhesion molecule): (TS11, RNA in situ) PMID:22008794; (TS12, RNA in situ) PMID:17409743

Structure: cardiogenic plate
Identifier: EMAPA:16106
Parent terms: part of heart
